Organism: Homo sapiens
Source: Probes & Drugs

Targets (4):
- ESR2 (estrogen receptor 2): biochemical pActivity 6.11
- EBP (EBP cholestenol delta-isomerase): biochemical pActivity 7.66
- ESR1 (estrogen receptor 1): biochemical pActivity 6.11
- DHCR7 (7-dehydrocholesterol reductase): biochemical pActivity 7.66

Compound: PD181448
